Organism: Danio rerio
Source: Gene Ontology annotations
Aspect: cellular component
Evidence codes: IBA biological aspect of ancestor; IDA direct assay

Genes annotated directly (1):
- p2rx4a (purinergic receptor P2X, ligand-gated ion channel, 4a): part of, IDA PMID:25597706

Genes annotated directly: part of, IBA (4):
- chrna9b
- chrna9a (cholinergic receptor, nicotinic, alpha 9a)
- chrna10b
- chrna10a (cholinergic receptor, nicotinic, alpha 10a)

Further genes annotated to more specific terms (226):
abcb8 abcg2a abch1 abhd6a abhd6b atp1b2a atp1b4 atp5f1c atp5f1e atp5mf atp5mk atp6ap1a atp6ap1b atp6ap1lb atp6v0a1a atp6v0a1b atp6v0a2a atp6v0b atp6v0ca atp6v0d1 atp6v0e1 atp6v1ab atp6v1c1a atp6v1c1b atp6v1c2
atp6v1e1a atp6v1g1 atp6v1h cachd1 cacna1aa cacna1ab cacna1ba cacna1bb cacna1c cacna1da cacna1db cacna1ea cacna1eb cacna1fa cacna1fb cacna1g cacna1ha cacna1hb cacna1ia cacna1ib cacna1sa cacna2d2b cacna2d3a cacnb1 cacnb2a
cacnb2b cacnb3a cacnb3b cacng1b cacng2b cacng3b cacng4b cacng5a cacng6b cacng7a cacng8a cacng8b chrna1 chrna11 chrna2b chrna4a chrna8 chrnb1l chrnb2 chrnb4 chrnb5a chrne chrng cnga1a cnga3a
cnga3b cnga4 cngb3.2 cox4i1l cox5ab cox5bb cox6c cox7a1 cox7a2b cox7a2l cox8a cox8b coxfa4b dpp6a dpp6b gria2a gria3b grid1a grid1b grid2 grik1a grik1b grik2 grik3 grik4
grik5 grik6 grin1a grin1b grin2aa grin2ab grin2ba grin2bb grin2ca grin2cb grin2da grin2db hcn2b hcn3 hcn4 hcn4l kcna10a kcna10b kcna1a kcna1b kcna2a kcna2b kcna3a kcna3b kcna4
kcna5 kcna7 kcnab2b kcnb1 kcnb2a kcnb2b kcnc1b kcnc3a kcnc3b kcnd1 kcnd2 kcnd3 kcne4 kcnf1b kcng2 kcng3 kcng4a kcng4b kcnh1b kcnh5b kcnip1b kcnip2 kcnip3a kcnip4b kcnmb3
kcnq1.1 kcnq1.2 kcnq2a kcnq2b kcnq3 kcnv1 kcnv2a kcnv2b lrrc8ab lrrc8c lrrc8da mcu micu1 micu2 mt-co1 mt-co3 mt-nd1 mt-nd2 mt-nd3 mt-nd4 mt-nd5 ndufa1 ndufa3 ndufab1b ndufaf2
ndufb11 ndufc1 ndufs2 ndufs4 ndufs7 ndufs8b ndufv3 pkd2 rnaseka rnasekb ryr1b s100p scn12aa scn1lab scn3b scn4aa scn4ab scn8aa scn8ab shisa9a shisa9b si:ch211-140m22.7 si:ch211-226l4.6 si:ch211-251b21.1 si:ch211-264f5.8
si:ch73-173p19.2 si:ch73-334d15.4 si:dkey-21c1.4 si:dkey-22n8.3 si:dkey-283b1.7 si:dkey-43k4.5 si:dkey-85n7.8 si:rp71-39b20.4 si:zfos-323e3.4 smdt1a smdt1b stac3 tcirg1a trpc2a trpc3 trpc4b trpc5a trpc6b ttyh1 ttyh2 ttyh3a uqcr10 uqcrc2a uqcrq vma22
vwc2l

GO term: transmembrane transporter complex
A transmembrane protein complex which enables the transfer of a substance from one side of a membrane to the other.
Identifier: GO:1902495
Parent terms: is a membrane protein complex; is a transporter complex
Child terms with annotated genes: monoatomic ion channel complex (169); respiratory chain complex I (16); respiratory chain complex III (3); respiratory chain complex IV (14); ATPase dependent transmembrane transport complex (26)
